Organism: Caenorhabditis elegans
Source: WormBase anatomy annotations
Further genes annotated only to more specific terms: 9261

Genes expressed here (37):
- xbx-4 (DUF3719 domain-containing protein): WBPaper00041177; WBPaper00062083
- dyf-19 (Fas-binding factor 1 C-terminal domain-containing protein): WBPaper00044470
- fkh-8 (Forkhead box protein pes-1): WBPaper00065747
- peli-1 (Protein pellino): partial, WBPaper00040183
- K04F10.2 (Protein KATNIP homolog): WBPaper00049039
- mctp-1 (C2 domain-containing protein): WBPaper00059962
- tmem-138 (Transmembrane protein 138): WBPaper00048575
- wdr-31 (WD_REPEATS_REGION domain-containing protein): partial, WBPaper00065375
- mksr-2 (B9 domain-containing protein 2): WBPaper00031596; WBPaper00032899; WBPaper00041177
- mksr-1 (B9 domain-containing protein 1): WBPaper00031596; WBPaper00032899; WBPaper00041177
- mks-1 (MecKel-Gruber Syndrome (MKS) homolog): WBPaper00031596; WBPaper00032899; WBPaper00041177
- tmem-107 (Transmembrane protein 107): WBPaper00048909
- pcdr-1 (Melatonin receptor pdcr-1): WBPaper00056127
- klp-20 (Kinesin-like protein klp-20): WBPaper00051240
- nekl-4 (Serine/threonine-protein kinase D1044.8): WBPaper00060497
- mapk-15 (Mitogen-activated protein kinase 15): WBPaper00053176
- mei-1 (Meiotic spindle formation protein mei-1): WBPaper00049039
- osta-1 (Organic solute transporter alpha-like protein 1): WBPaper00042256
- kap-1 (Kinesin-associated protein): WBPaper00035482
- ift-139 (Tetratricopeptide repeat protein 21 homolog): WBPaper00041177; WBPaper00051240
- xbx-9 (XK-related protein): WBPaper00041177; WBPaper00053550 | partial, WBPaper00053550
- daf-2 (Insulin-like receptor subunit beta;Protein kinase domain-containing protein;receptor protein-tyrosine kinase): WBPaper00064632
- dyf-11 (TRAF3-interacting protein 1): WBPaper00031375; WBPaper00041177
- talp-3 (TALPid3 (TALPID3) functional homolog): WBPaper00059725
- ift-43 (Intraflagellar transport protein 43 homolog): WBPaper00051240
- daf-19 (RFX-like transcription factor daf-19): WBPaper00032252
- tmem-17 (transmembrane 17 domain-containing protein): WBPaper00048575
- cah-1 (Alpha-carbonic anhydrase domain-containing protein;Putative carbonic anhydrase-like protein 1): WBPaper00038260
- elmd-1 (ELMO domain-containing protein;ELMO domain-containing protein C56G7.3): partial, WBPaper00065375
- tps-2 (Alpha,alpha-trehalose-phosphate synthase;Trehalose-6-phosphate phosphatase C-terminal domain-containing protein): uncertain, WBPaper00061131
- arl-13 (ADP-ribosylation factor-like protein 13B): WBPaper00036031
- osta-3 (Organic solute transporter alpha-like protein 3): partial, WBPaper00042256
- tmem-231 (Transmembrane protein 231): WBPaper00046659
- osta-2 (Organic solute transporter alpha-like protein 2): partial, WBPaper00042256
- osm-3 (Osmotic avoidance abnormal protein 3): WBPaper00035482; WBPaper00051240
- mks-5 (Protein fantom): partial, WBPaper00039789
- nphp-2 (ANK_REP_REGION domain-containing protein): WBPaper00040842

Genes expressed here: WBPaper00041177 (34):
- asic-2 (Degenerin-like protein asic-2)
- bbs-1 (BBSome complex member BBS1)
- bbs-2 (BBSome complex member bbs-2)
- bbs-5 (BBSome complex member bbs-5)
- bbs-8 (Tetratricopeptide repeat protein 8)
- che-11 (WD_REPEATS_REGION domain-containing protein)
- che-13 (Intraflagellar transport protein che-13)
- che-2 (WD_REPEATS_REGION domain-containing protein)
- dyf-13 (Intraflagellar transport protein 56 homolog)
- dyf-2 (WD repeat-containing protein dyf-2)
- dyf-3 (Clusterin-associated protein 1 homolog)
- dyf-5 (Serine/threonine-protein kinase dyf-5)
- gasr-8 (uncharacterized protein)
- ift-20 (Intraflagellar transport protein 20 homolog)
- mks-3 (Meckelin)
- nhr-194 (pseudo)
- nhr-219 (Nuclear Hormone Receptor family)
- nhr-258 (Nuclear Hormone Receptor family)
- nhr-4 (Nuclear hormone receptor family member nhr-4)
- nhr-44 (Nuclear hormone receptor family member nhr-44)
- nphp-1 (Nephrocystin-1-like protein)
- nphp-4 (uncharacterized protein)
- nud-1 (Nuclear migration protein nudC)
- odr-4 (Odorant response abnormal protein 4)
- osm-1 (Intraflagellar transport protein osm-1)
- osm-12 (BBSome complex member bbs-7)
- osm-5 (Intraflagellar transport protein 88 homolog)
- osm-6 (Intraflagellar transport protein 52 C-terminal domain-containing protein)
- pes-1 (Forkhead box protein pes-1)
- tub-1 (Tubby protein homolog 1)
- xbx-1 (Cytoplasmic dynein 2 light intermediate chain 1)
- xbx-3 (X-BoX promoter element regulated)
- xbx-5 (X-BoX promoter element regulated)
- xbx-6 (Protein lifeguard 1-like)

Genes expressed here: WBPaper00046552 (5):
- dlc-1 (Dynein light chain 1, cytoplasmic)
- dli-1 (Dynein light intermediate chain)
- dyci-1 (WD_REPEATS_REGION domain-containing protein)
- dylt-3 (DYnein Light chain (Tctex type))
- lis-1 (Lissencephaly-1 homolog)

Genes expressed here: WBPaper00050511 (7):
- ccdc-149 (Coiled-coil domain-containing protein 149)
- cfap-36 (Cilia- and flagella-associated protein 36)
- famh-161 (Protein fam-161)
- maph-9 (Protein maph-9)
- rab-28 (Ras-related protein Rab-28)
- rpi-1 (Protein rpi-1)
- yap-1 (Yes-associated protein homolog 1)

Structure: ciliated neuron
neuron type, neurons that have ciliated nerve endings.
Identifier: WBbt:0006816
Parent terms: is a neuron
Child terms with annotated genes: AQR (593); PQR (618); inner labial neuron (1370); CEP (779); amphid neuron (6499); phasmid neuron (925); outer labial neuron (3654); BAG (1084); FLP (1080); deirid neuron (1001)
